# TRPM6 (transient receptor potential cation channel subfamily M member 6)

Organism: Homo sapiens
Source: KEA3, PhosphoSitePlus 2021 library
Content: substrates from PhosphoSitePlus

Substrates (4):
- H2AC17 (H2A clustered histone 17)
- H3C1 (H3 clustered histone 1)
- H4C1 (H4 clustered histone 1)
- TRPM6 (transient receptor potential cation channel subfamily M member 6)
